PMC6338329 F7
Homo sapiens, Enrichr library PFOCR Pathways 2023

Study: PMC6338329
Set type: genes read from a pathway figure of a published paper
Resource: https://pfocr.wikipathways.org/

Genes (14):
IFNAR1, IFNAR2, IL10RB, IRF3, IRF7, IRF9, ISG15, OAS2, STAT1, STAT2, STAT3, STAT6, TLR3, TYK2
